# Doctor diagnosed heart attack 6150 1

Organism: Homo sapiens
Source: Enrichr library UK Biobank GWAS v1
Set type: genes mapped to variants associated with a trait
Resource: https://www.ukbiobank.ac.uk/tag/gwas/

Genes (16):
MIA3, NECTIN2, CELSR2, PHOSPHO1, CDKN2B, LPA, STAG1, APOC1, PSRC1, ZNF652, CCSER1, COL4A1, FURIN, IGF2R, PDGFD, ATXN2
